Gene list: PMC10520974__F3
Species: Homo sapiens
Database: Harmonizome dataset PFOCR Pathway Figure Associations 2024
Description: Noncoding RNAs as an emerging resistance mechanism to immunotherapies in cancer: basic evidence and therapeutic implications (Pathway Figure Optical Character Recognition, )
Study: PMC10520974
Link: https://pfocr.wikipathways.org/figures/PMC10520974__F3.html
Set type: pathway
Association: protein-pathway associations extracted from figures in published literature
Measurement: association by literature curation

Genes (7):
- IRF3 (interferon regulatory factor 3)
- GPX4 (glutathione peroxidase 4)
- MAVS (mitochondrial antiviral signaling protein)
- GSK3B (glycogen synthase kinase 3 beta)
- MIOX (myo-inositol oxygenase)
- GSR (glutathione-disulfide reductase)
- TBK1 (TANK binding kinase 1)
